Structure: hermaphrodite distal tip cell
Species: Caenorhabditis elegans
Database: WormBase anatomy annotations
Description: somatic gonad cell that situates at the distal tip of the hermaphrodite gonad.
Identifier: WBbt:0006863
Parent terms: is a DTC; is a hermaphrodite somatic gonadal cell
Child terms with annotated genes: gon_herm_dtc_P (196); gon_herm_dtc_A (372)
Further genes annotated only to more specific terms: 313

Genes expressed here: enriched, WBPaper00061651 (233):
rplp-0, rps-25, rpl-11.2, rpl-15, rrn-2.1, rps-14, rbm-3.2, rpl-37A, ubq-2, rps-3, C48B6.10, calu-1, selt-1.1, rpl-26, K07C11.8, F35D11.1, pdi-1, nid-1, EGAP1.5, C13F10.1, sucl-1, rpl-13A, hsp-3, K03B8.6, W04A8.4,
F07H5.3, nlp-12, rps-27, cyn-5, F14H12.8, mlp-1, C47D12.5, rpl-36, rps-26, fkb-5, T16G12.12, rpl-27A, rps-28, rplp-2.2, rpl-37.2, let-2, rpl-21, M60.4, strl-1, fbxa-154, rrn-1.1, F40F8.5, emb-9, Y110A7A.7, rpl-10a,
lam-2, spp-10, hlh-12, klp-4, clik-3, M01G12.14, rap-1, rps-3A, erd-2.1, spp-8, C14B9.10, unc-132, rpl-22, tbca-1, Y69A2AR.18, let-268, act-4, rpl-9, ent-2, lam-1, rps-10, rab-8, icd-2, unc-98, rpl-23A.2,
F47B10.4, F23H11.5, Y59C2A.1, fkb-1, rps-23, rpl-28, rpl-36A, aldo-2, pak-1, F49E2.5, mig-6, T04F8.3, F35A5.2, F46H5.3, test-1, rpl-14, rpl-34, C10A4.3, flp-10, C35A5.6, rps-24, rps-11, exc-9, nex-1, F22H10.6,
eef-1B.1, alh-8, C27A7.5, trap-2, rpl-23, tba-2, aak-1, rab-11.1, fau-1, pdi-6, ucr-2.2, kin-36, dgn-1, rpl-19, K07C11.7, F43C9.2, rps-17, R04F11.2, rpl-17, M01B12.4, unc-44, Y71F9AL.9, rpl-29, rpl-38, rpl-18A,
rpl-41.2, rpl-24, atp-2, rps-12, ptrn-1, epi-1, rplp-2.1, rps-5, gdh-1, ost-1, Y73F8A.26, sec-61.G, plp-1, ptb-1, inx-9, rack-1, rpl-4, sec-61.A, rpl-3, rps-9, spp-15, nfya-2, ril-1, rpl-31, rpl-12,
rps-8, cox-5B, trap-1, F13D12.10, T19D12.6, eef-2, rpl-18, rpl-8, rps-2, eef-1A.1, rpl-7, rps-20, mai-2, ndk-1, rpl-5, ZC247.1, gst-7, iff-2, rps-15, rps-21, ssq-2, rps-15A, ssq-1, cyn-6, rpl-35,
afd-1, rpl-6, ina-1, pqn-8, cars-1, rpl-30, unc-59, T02E1.8, rps-19, cox-5A, htz-1, W03G11.4, ears-1, Y82E9BR.3, trap-3, eef-1G, rps-27A, rpl-37.1, F35E12.10, akt-1, ztf-7, tsn-1, C56C10.9, rps-7, rps-18,
rpl-32, eef-1B.2, lec-1, fkb-2, anc-1, trap-4, T07C4.3, atf-4, crt-1, T28D9.1, F55D12.5, rps-4, rpl-41.1, noca-1, rpl-10L, spat-3, R06C1.4, him-4, sec-61.B, F53E2.2, C15C8.7, rps-29, cab-1, pmpl-1, tba-1,
B0286.1, rpl-13, rps-6, ant-1.1, rpl-35A, unc-83, rps-13, rpsa-1
